E2F2 (E2F transcription factor 2)
Homo sapiens, ChEA3 tissue library, ovary

Content: genes co-expressed with the factor in samples of this tissue

Co-expressed genes (300):
ESPL1, MCM2, TCF3, KIF22, NUP210, MXD3, MCM7, TXNRD2, RCCD1, MYBL2, TRIM65, MCM5, FANCA, LMNB1, PPP5C, CERS1, CCNF, TROAP, MAZ, PSRC1, MFN2, INCENP, SAPCD2, HAUS5, LRRC45,
RAI1, DYNC2I2, GTSE1, UBE2M, SLC25A10, ANKRD9, WDR62, MLLT1, E2F1, SRRT, RCC2, RNF44, SDHAF1, POLD1, RNF187, TEDC1, KIF18B, SIGMAR1, FOXE3, MYBBP1A, ENTREP3, RABL6, BRD9, APLP1, PPP1R9B,
SMIM45, KCTD15, ARID3A, MAMLD1, MCM3, PIDD1, SMPD4, FANCG, POLA2, SLC35G3, BCORL1, SLC4A2, TLE2, MTA1, CENPO, CSK, PUS1, LMNB2, TPGS1, SDF4, SMARCA4, PTBP1, QPCTL, KIAA2013, PUSL1,
CELSR3, KIF26A, PKMYT1, INTS5, ARHGEF39, HNRNPA0, ADGRB2, ANKRD13B, LIPT2, IFNLR1, PIF1, MBD3, TEDC2, HR, PRC1, CARMIL2, CENPM, NOC2L, VARS1, RP11-298I3.5, RRM2, NT5M, DUS1L, CCDC85C, SCAMP4,
TRIM28, BRAT1, ZFYVE19, PLK1, GIPC3, SAMD11, MRPS34, IL9RP3, DOT1L, ANP32A, C1orf35, CDC45, NCAPD2, MPP2, TADA3, S1PR5, PASK, REEP4, USF2, CHAF1B, CDKN2A, CTD-2021A8.2, FOXM1, SRCIN1, PYGO2,
MTCL2, IPO4, TICRR, RCC1, BSG, SLC29A2, H2AC15, DEK, PAQR4, HCFC1, GPS1, PPM1G, MYO19, KIF20A, CDT1, CDC42EP1, GATA2, HMG20B, PLPPR3, PCOLCE, ILF3, RP11-516A11.1, RP11-274J2.1, RP11-344E13.1, TMEM201,
SEC11A, ANKRD54, SLC25A23, FANCI, WDR4, SAC3D1, DMBX1, HCN4, RHBDD3, PHF21B, PSTPIP1, SLC25A38P1, COPE, TRABD, CDCA5, PARP1, TMEM259, EGFL8, DVL3, TEX14BP, BIRC5, CSNK1G2, SF3A2, KMT5C, SEPTIN1,
XRCC3, RP11-345F18.1, PRPF6, HSPBP1, ARHGAP33, SACK1D, CDH22, FAAP20, ACTMAP, RBM42, PPP1R13L, LONP1, ISLR2, IRAK1, GFER, FEM1A, ABHD17A, IGSF9, DNMT1, RBM14, ABCA7, C1orf159, MED15, IKBKG, MTX1,
FBL, CTDP1, DAZAP1, HCN3, MEX3D, REXO1, DHFR, NCKIPSD, LONRF2P1, GAS2L1, CTB-95D12.1, GRK2, TCOF1, CDH24, HOXC11, GNA11, TTC34, AARS2, PAK4, DVL2, TENT4A, SART1, TRIP13, ZNF580, CDKN2C,
LMO7DN, TNK2, PIMREG, TAOK2, ACAD9, ZNF512B, SKI, SPIRE2, C19orf47, WDR81, CD320, HSPA1B, KREMEN2, RP11-126O22.10, CCDC22, HNRNPA1P50, IGHV1-69, THOP1, SLC39A3, CICP20, ATP5F1D, MYH14, UBALD1, DHX30, UHRF1,
MTG2, CLPTM1L, HNRNPAB, RABEP2, SFI1, CHAF1A, FOXO1B, AC005014.5, CEP131, ARHGEF16, NSD2, PSMG4, PFN1, RP11-84C10.1, ALDH16A1, NRN1L, MRPL12, PHGDH, ARHGAP4, TAF4, SH2B1, AKT1, LTB4R2, DNAJC11, PRKCSH,
ERF, CFD, AP3D1, RAP1GAP, OTULINL, TNK1, CABLES2, UBQLN4, BAHD1, NDOR1, HNRNPUL1, LRP3, ATG4D, CNIH2, FUS, MAPK12, TONSL, STRA6, WDR18, FLYWCH2, LTA, FBXO2, VAC14, LRWD1, DNAAF3
